Organism: Schizosaccharomyces pombe
Source: PomBase single-locus phenotype annotations

Genes whose perturbation gives this phenotype (10):
- ras1 (GTPase Ras1): ras1-val17 (amino_acid_mutation, Not assayed or wild type, transcript expression level) PMID:1849107; ras1- (unknown, Not assayed or wild type, transcript expression level) PMID:1849107
- ync13 (Munc family exocytic/endocytic regulator Ync13): ync13delta (deletion, reporter gene assay) PMID:16489217
- git3 (G-protein-coupled receptor Git3): git3-200 (unknown, Not assayed or wild type, transcript expression level) PMID:1849107
- cyr1 (adenylate cyclase): git2-1 (partial_nucleotide_deletion, Not assayed or wild type, transcript expression level) PMID:1849107; git2-210 (unknown, Not assayed or wild type, transcript expression level) PMID:1849107
- git7 (co-chaperone Git7): git7-235 (amino_acid_mutation, Not assayed or wild type, transcript expression level) PMID:1849107
- gpa2 (heterotrimeric G protein alpha-2 subunit Gpa2): git8-60 (amino_acid_mutation, Not assayed or wild type, transcript expression level) PMID:1849107
- git5 (G protein beta subunit Git5): git5-75 (unknown, Not assayed or wild type, transcript expression level) PMID:1849107
- git1 (C2 domain protein Git1): git1-1 (nucleotide_insertion, Not assayed or wild type, transcript expression level) PMID:1849107
- sck1 (serine/threonine protein kinase S6K family Sck1): sck1delta (deletion, reporter gene assay) PMID:7498728
- cgs1 (cAMP-dependent protein kinase regulatory subunit Cgs1): cgs1-1 (unknown, Not assayed or wild type, transcript expression level) PMID:1849107

Phenotype: normal negative regulation of transcription by glucose
A cellular process phenotype observed in the vegetative growth phase of the life cycle in which negative regulation of transcription by glucose (glucose repression) is normal. Transcription of specific genes is repressed in the presence of glucose, as in wild type.
Identifier: FYPO:0001865
Synonyms: normal glucose repression; normal glucose repression during vegetative growth; normal negative regulation of transcription by glucose during vegetative growth
Parent terms: is a normal cellular process during vegetative growth; is a transcription regulation phenotype during vegetative growth; is a cellular response phenotype during vegetative growth
